# mmu-miR-292a-5p

Organism: Mus musculus
Source: Enrichr library miRTarBase 2017
Set type: experimentally supported targets of a microRNA
Resource: http://mirtarbase.mbc.nctu.edu.tw/

Genes (146):
Gata1, Ppih, Taf1a, Bach2, TNFRSF10A, Tigd3, C5ORF22, Camk1d, Tcea1, Pbxip1, Anapc16, Exosc1, Ube2v2, Man2a2, Urb2, Ints6, Cd93, Mfn1, ERVFRD-1, Fbxl3, Tasor, Csf2rb, Vamp3, Ifngr2, Rangap1,
Rnd1, Kl, Tprkb, Rplp0, Birc5, Crx, Marchf2, Zmat3, Atf6, Arsi, Stom, Frk, Zfp329, Exosc4, Nip7, Samd8, Mtrr, Akap11, Ddx19b, Pdcd4, Wdr26, Tbl1xr1, P2ry4, Abcc9, Cdc25c,
Nudt19, Prpf4, C4ORF46, Dcaf17, Casz1, Ptpn2, Celf5, Slc23a1, Gmeb1, Dusp3, Cflar, Ddx55, Commd8, Gda, Cybrd1, Hapln4, Elf1, Tox4, Gga2, N4bp2l2, Rac2, Syt15, Xcr1, ZNF446, Psmd9,
Crtc3, Iws1, Topors, Celf2, Rbm34, Ca8, Etv6, Plek, Neurl1b, Slc35g1, Bloc1s3, Xkrx, Ctsa, Xkr8, Cdk7, Kif1c, Gal3st3, Il17re, Zfp706, Rcan3, Mfap1a, Rab27b, Aida, Epb42, Ric3,
Zfp354a, Dele1, Kif3a, Rragd, Gjc3, Decr2, Zbtb8b, Rasgrp1, Klhl41, Tmem245, Zbtb2, Cbln3, Zfp830, C5ar2, Homer2, Sgms2, Lrrc14b, Pou4f1, Cyb5d2, Plekhh1, Uvssa, Larp4, Adra2b, Il1rl1, Abca6,
Ttc23, Hccs, Snx30, Marveld3, Inip, Npy1r, Rhpn2, B4galnt2, Ftsj1, Glrx2, Pigh, Camk4, Dcp2, Chic1, Nkiras1, Sh2d4a, Xrcc2, Hhat, Mcm5, Nrbp2, Plekhg1
